Organism: Homo sapiens
Source: DGIdb

Targets (50):
- IRAK1 (interleukin 1 receptor associated kinase 1): DTC
- CSNK1G2 (casein kinase 1 gamma 2): DTC
- STK3 (serine/threonine kinase 3): DTC
- ACVR1 (activin A receptor type 1): DTC
- PHKG2 (phosphorylase kinase catalytic subunit gamma 2): DTC
- MAPK1 (mitogen-activated protein kinase 1): DTC
- CDK8 (cyclin dependent kinase 8): DTC
- MARK3 (microtubule affinity regulating kinase 3): DTC
- BLK (BLK proto-oncogene, Src family tyrosine kinase): DTC
- GSK3B (glycogen synthase kinase 3 beta): inhibitor; DTC, GuideToPharmacology
- ROCK1 (Rho associated coiled-coil containing protein kinase 1): DTC
- FLT4 (fms related receptor tyrosine kinase 4): DTC
- CHEK2 (checkpoint kinase 2): DTC
- PDPK1 (3-phosphoinositide dependent protein kinase 1): DTC
- CDK19 (cyclin dependent kinase 19): DTC
- BRSK1 (BR serine/threonine kinase 1): DTC
- CSF1R (colony stimulating factor 1 receptor): DTC
- PAK4 (p21 (RAC1) activated kinase 4): DTC
- CDK9 (cyclin dependent kinase 9): DTC
- CAMK2D (calcium/calmodulin dependent protein kinase II delta): DTC
- SMAD3 (SMAD family member 3): DTC
- MAP4K2 (mitogen-activated protein kinase kinase kinase kinase 2): DTC
- MINK1 (misshapen like kinase 1): DTC
- MARK2 (microtubule affinity regulating kinase 2): DTC
- PASK (PAS domain containing serine/threonine kinase): DTC
- CDC42BPA (CDC42 binding protein kinase alpha): DTC
- CDK1 (cyclin dependent kinase 1): inhibitor; DTC, GuideToPharmacology
- CSNK1D (casein kinase 1 delta): DTC
- IKBKB (inhibitor of nuclear factor kappa B kinase subunit beta): DTC
- CDK5 (cyclin dependent kinase 5): DTC
- PIM1 (Pim-1 proto-oncogene, serine/threonine kinase): DTC
- ROCK2 (Rho associated coiled-coil containing protein kinase 2): DTC
- PKN2 (protein kinase N2): DTC
- CDK2 (cyclin dependent kinase 2): DTC
- ABL1 (ABL proto-oncogene 1, non-receptor tyrosine kinase): DTC
- MAP3K20 (mitogen-activated protein kinase kinase kinase 20): DTC
- CSNK2A1 (casein kinase 2 alpha 1): DTC
- CDC7 (cell division cycle 7): DTC
- MAP4K4 (mitogen-activated protein kinase kinase kinase kinase 4): DTC
- FGFR1 (fibroblast growth factor receptor 1): DTC
- CSNK1G1 (casein kinase 1 gamma 1): DTC
- SRC (SRC proto-oncogene, non-receptor tyrosine kinase): DTC
- PRKCD (protein kinase C delta): DTC
- PLK4 (polo like kinase 4): DTC
- RPS6KB1 (ribosomal protein S6 kinase B1): DTC
- MAP4K5 (mitogen-activated protein kinase kinase kinase kinase 5): DTC
- LYN (LYN proto-oncogene, Src family tyrosine kinase): DTC
- TSSK2 (testis specific serine kinase 2): DTC
- MST1R (macrophage stimulating 1 receptor): DTC
- NFE2L2 (NFE2 like bZIP transcription factor 2): DTC

Compound: ALSTERPAULLONE
